Pseudohypoaldosteronism, Type IIC
Homo sapiens, Rat Genome Database disease ontology annotations

Identifier: DOID:9006034
Synonyms: PHA2C; pseudohypoaldosteronism type 2C
Parent terms: is a pseudohypoaldosteronism
Evidence codes: EXP inferred from experiment; IAGP association of genotype and phenotype

Genes annotated directly (1):
- WNK1 (WNK lysine deficient protein kinase 1): EXP from CTD; IAGP from ClinVar; IAGP from OMIM; 7 more
